# increased reproductive system tumor incidence

Organism: Mus musculus (genes given as human orthologs)
Source: Harmonizome dataset MPO Gene-Phenotype Associations
Set type: phenotype
Association: gene-phenotype associations from phenotyping studies of knockout mice
Measurement: association by various assays depending on phenotype

greater than the expected number of tumors originating in the reproductive system in a given population in a given time period (Mammalian Phenotype Ontology, MP_0010287)

Genes (46):
- LATS1 (large tumor suppressor kinase 1)
- FSHR (follicle stimulating hormone receptor)
- HTATIP2 (HIV-1 Tat interactive protein 2)
- E2F1 (E2F transcription factor 1)
- AR (androgen receptor)
- MCM8 (minichromosome maintenance 8 homologous recombination repair factor)
- AMHR2 (anti-Mullerian hormone receptor type 2)
- MSH6 (mutS homolog 6)
- CABLES1 (Cdk5 and Abl enzyme substrate 1)
- ACP3 (acid phosphatase 3)
- DCLRE1A (DNA cross-link repair 1A)
- ATAD5 (ATPase family AAA domain containing 5)
- NR0B1 (nuclear receptor subfamily 0 group B member 1)
- STK11 (serine/threonine kinase 11)
- KITLG (KIT ligand)
- MEN1 (menin 1)
- NKX3-1 (NK3 homeobox 1)
- FBXO4 (F-box protein 4)
- CDKN1A (cyclin dependent kinase inhibitor 1A)
- FZR1 (fizzy and cell division cycle 20 related 1)
- DND1 (DND microRNA-mediated repression inhibitor 1)
- MLH1 (mutL homolog 1)
- CDKN2C (cyclin dependent kinase inhibitor 2C)
- SAV1 (salvador family WW domain containing protein 1)
- MSH2 (mutS homolog 2)
- ZFHX3 (zinc finger homeobox 3)
- INHA (inhibin subunit alpha)
- FOXO3 (forkhead box O3)
- SMAD4 (SMAD family member 4)
- MSMB (microseminoprotein beta)
- MCM9 (minichromosome maintenance 9 homologous recombination repair factor)
- SF1 (splicing factor 1)
- TOM1L2 (target of myb1 like 2 membrane trafficking protein)
- PCSK6 (proprotein convertase subtilisin/kexin type 6)
- SIRT2 (sirtuin 2)
- HELQ (helicase, POLQ like)
- NBN (nibrin)
- RINT1 (RAD50 interactor 1)
- TSC1 (TSC complex subunit 1)
- COP1 (COP1 E3 ubiquitin ligase)
- SPTBN1 (spectrin beta, non-erythrocytic 1)
- CUL9 (cullin 9)
- ATM (ATM serine/threonine kinase)
- PTEN (phosphatase and tensin homolog)
- EAF2 (ELL associated factor 2)
- TP53 (tumor protein p53)

Link: http://www.informatics.jax.org/searches/Phat.cgi?id=MP:0010287
